Mon1-Ccz1 complex
Bos taurus, Gene Ontology annotations

A protein complex that functions as a guanine nucleotide exchange factor (GEF) and converts Rab-GDP to Rab-GTP. In S. cerevisiae, this complex consists of at least Mon1 and Ccz1, and serves as a GEF for the Rab Ypt7p.

Identifier: GO:0035658
Parent terms: is a guanyl-nucleotide exchange factor complex; part of late endosome
Aspect: cellular component
Evidence codes: IBA biological aspect of ancestor; IEA electronic annotation; ISS sequence or structural similarity

Genes annotated directly (4):
- CCZ1 (CCZ1 vacuolar protein trafficking and biogenesis associated): part of, IEA; ISS; IBA
- MON1A (MON1 homolog A, secretory trafficking associated): part of, IBA; IEA
- MON1B (MON1 homolog B, secretory trafficking associated): part of, IBA; IEA
- RMC1 (regulator of MON1-CCZ1): part of, IEA; IBA
